Organism: Homo sapiens
Source: Harmonizome dataset GeneSigDB Published Gene Signatures
Set type: PubMedID
Association: gene-PubMedID associations by PubMedID of publication reporting gene signature
Measurement: association by data aggregation

Genes (46):
- PTEN (phosphatase and tensin homolog)
- PRKD1 (protein kinase D1)
- ABCC1 (ATP binding cassette subfamily C member 1 (ABCC1 blood group))
- MCM4 (minichromosome maintenance complex component 4)
- CXCR4 (C-X-C motif chemokine receptor 4)
- NSA2 (NSA2 ribosome biogenesis factor)
- SERPINA1 (serpin family A member 1)
- CDC6 (cell division cycle 6)
- CDH1 (cadherin 1)
- SERPINB1 (serpin family B member 1)
- MET (MET proto-oncogene, receptor tyrosine kinase)
- ESR1 (estrogen receptor 1)
- CCNB2 (cyclin B2)
- CDT1 (chromatin licensing and DNA replication factor 1)
- ABCB1 (ATP binding cassette subfamily B member 1)
- VEGFA (vascular endothelial growth factor A)
- RFC3 (replication factor C subunit 3)
- MMP1 (matrix metallopeptidase 1)
- MCM2 (minichromosome maintenance complex component 2)
- TOP2A (DNA topoisomerase II alpha)
- FGF2 (fibroblast growth factor 2)
- S100A3 (S100 calcium binding protein A3)
- SGK2 (serum/glucocorticoid regulated kinase 2)
- CCNB1 (cyclin B1)
- C19orf48P (chromosome 19 open reading frame 48, pseudogene)
- RFC5 (replication factor C subunit 5)
- MCM10 (minichromosome maintenance 10 replication initiation factor)
- PIK3R1 (phosphoinositide-3-kinase regulatory subunit 1)
- CAMK2N1 (calcium/calmodulin dependent protein kinase II inhibitor 1)
- PLCG2 (phospholipase C gamma 2)
- MMP7 (matrix metallopeptidase 7)
- AURKB (aurora kinase B)
- MVP (major vault protein)
- CDK1 (cyclin dependent kinase 1)
- TYMS (thymidylate synthetase)
- NDRG1 (N-myc downstream regulated 1)
- CAV1 (caveolin 1)
- MCM7 (minichromosome maintenance complex component 7)
- EPHA2 (EPH receptor A2)
- BMP7 (bone morphogenetic protein 7)
- EGR1 (early growth response 1)
- JUNB (JunB proto-oncogene, AP-1 transcription factor subunit)
- BRCA1 (BRCA1 DNA repair associated)
- PLK1 (polo like kinase 1)
- MCM3 (minichromosome maintenance complex component 3)
- S100A2 (S100 calcium binding protein A2)

Set: 17072343-Table1
Study: PMID:17072343
Link: http://genesigdb.org/genesigdb/signaturedetail.jsp?signatureId=17072343-Table1
